Organism: Homo sapiens
Source: miEAA, GO Annotations indirect mature

microRNAs (364):
hsa-miR-4644 hsa-miR-3679-5p hsa-miR-483-5p hsa-miR-4511 hsa-miR-6769a-5p hsa-miR-16-5p hsa-miR-411-5p hsa-miR-4797-5p hsa-miR-3921 hsa-miR-1275 hsa-miR-297 hsa-miR-302c-3p hsa-miR-8066 hsa-miR-1303 hsa-miR-30d-5p hsa-miR-4731-5p hsa-miR-363-5p hsa-miR-548x-3p hsa-miR-4661-3p hsa-miR-6790-3p hsa-miR-6736-5p hsa-miR-3132 hsa-miR-4306 hsa-miR-3190-3p hsa-let-7c-3p
hsa-miR-96-5p hsa-miR-518d-5p hsa-miR-6745 hsa-miR-578 hsa-miR-651-3p hsa-miR-1246 hsa-miR-8065 hsa-miR-142-3p hsa-miR-9-5p hsa-miR-942-3p hsa-miR-6884-3p hsa-miR-181b-5p hsa-miR-3162-3p hsa-miR-494-3p hsa-miR-1229-5p hsa-miR-6807-5p hsa-miR-1468-3p hsa-miR-4512 hsa-miR-1323 hsa-miR-876-5p hsa-miR-520a-3p hsa-miR-5585-5p hsa-miR-4524a-5p hsa-miR-5571-5p hsa-miR-130b-3p
hsa-miR-520b-3p hsa-miR-122b-3p hsa-miR-4689 hsa-miR-15b-5p hsa-miR-4272 hsa-miR-27a-3p hsa-miR-124-3p hsa-miR-6867-5p hsa-miR-193b-5p hsa-miR-520c-5p hsa-miR-4524b-5p hsa-miR-302b-3p hsa-miR-129-5p hsa-miR-3679-3p hsa-miR-4680-3p hsa-miR-3617-5p hsa-miR-4320 hsa-miR-215-5p hsa-miR-92b-3p hsa-miR-95-5p hsa-miR-522-5p hsa-miR-519b-5p hsa-miR-301b-5p hsa-miR-637 hsa-miR-8071
hsa-miR-517-5p hsa-miR-8085 hsa-miR-596 hsa-miR-3666 hsa-miR-6741-5p hsa-miR-425-5p hsa-miR-181d-5p hsa-miR-4525 hsa-miR-99a-5p hsa-miR-4483 hsa-miR-548am-3p hsa-miR-5692c hsa-miR-520a-5p hsa-miR-124-5p hsa-miR-329-3p hsa-miR-337-3p hsa-miR-6787-3p hsa-miR-6758-5p hsa-miR-5692b hsa-miR-7111-5p hsa-miR-892c-5p hsa-miR-30c-5p hsa-miR-4795-5p hsa-miR-548z hsa-miR-30b-5p
hsa-miR-548bb-3p hsa-miR-1227-3p hsa-miR-223-5p hsa-miR-567 hsa-miR-590-3p hsa-miR-4494 hsa-miR-199b-5p hsa-miR-15a-5p hsa-miR-646 hsa-miR-548e-3p hsa-miR-6782-3p hsa-miR-5698 hsa-miR-373-3p hsa-miR-640 hsa-miR-2355-5p hsa-miR-1185-5p hsa-miR-1293 hsa-miR-1206 hsa-miR-548p hsa-miR-525-5p hsa-miR-545-3p hsa-miR-1289 hsa-miR-549a-3p hsa-miR-6818-5p hsa-miR-6731-5p
hsa-miR-6776-3p hsa-miR-548az-3p hsa-miR-3163 hsa-miR-1244 hsa-miR-146a-3p hsa-miR-6073 hsa-miR-520c-3p hsa-miR-6864-3p hsa-miR-505-3p hsa-miR-4684-5p hsa-miR-6892-5p hsa-miR-1251-5p hsa-miR-4282 hsa-miR-410-3p hsa-miR-548j-3p hsa-miR-676-5p hsa-miR-511-3p hsa-miR-548ar-3p hsa-miR-130b-5p hsa-miR-4662a-5p hsa-miR-27b-3p hsa-miR-5582-3p hsa-miR-1297 hsa-miR-454-3p hsa-miR-342-3p
hsa-miR-624-3p hsa-miR-4290 hsa-miR-526a-5p hsa-miR-1262 hsa-miR-6858-5p hsa-miR-27b-5p hsa-miR-4304 hsa-miR-4653-5p hsa-miR-4305 hsa-miR-3175 hsa-miR-2392 hsa-miR-7151-3p hsa-miR-6778-3p hsa-miR-4533 hsa-miR-6505-3p hsa-miR-541-5p hsa-miR-18b-5p hsa-miR-1255a hsa-miR-4643 hsa-miR-519c-3p hsa-miR-1255b-5p hsa-miR-18a-5p hsa-miR-548l hsa-miR-92a-3p hsa-miR-3167
hsa-miR-7844-5p hsa-miR-301a-5p hsa-miR-4659a-3p hsa-let-7b-5p hsa-miR-24-3p hsa-miR-3908 hsa-miR-6894-3p hsa-miR-548aj-3p hsa-miR-125a-3p hsa-miR-302e hsa-miR-335-5p hsa-miR-653-3p hsa-miR-561-3p hsa-miR-513a-5p hsa-miR-519a-5p hsa-miR-4496 hsa-miR-619-5p hsa-miR-641 hsa-miR-933 hsa-miR-5089-5p hsa-miR-764 hsa-miR-26b-5p hsa-miR-3934-5p hsa-miR-6506-5p hsa-miR-8055
hsa-miR-4777-5p hsa-miR-4714-3p hsa-miR-2467-5p hsa-miR-100-5p hsa-miR-6821-3p hsa-miR-3177-5p hsa-miR-3202 hsa-miR-4440 hsa-miR-8485 hsa-miR-503-5p hsa-miR-4476 hsa-miR-302a-3p hsa-miR-6504-3p hsa-miR-3681-3p hsa-miR-4793-5p hsa-miR-5680 hsa-miR-25-3p hsa-miR-5196-3p hsa-miR-4701-3p hsa-miR-3133 hsa-miR-520d-3p hsa-miR-4475 hsa-miR-6856-5p hsa-miR-216b-3p hsa-miR-518f-5p
hsa-miR-19a-3p hsa-miR-4252 hsa-miR-6756-5p hsa-miR-629-3p hsa-miR-4735-3p hsa-miR-144-3p hsa-miR-520g-5p hsa-miR-548ah-3p hsa-miR-4753-3p hsa-miR-1290 hsa-miR-30e-5p hsa-miR-519a-3p hsa-miR-548ae-3p hsa-miR-520e-3p hsa-miR-302d-3p hsa-miR-5001-3p hsa-miR-1224-5p hsa-miR-5011-5p hsa-miR-490-5p hsa-miR-6508-5p hsa-miR-3115 hsa-miR-455-5p hsa-miR-3165 hsa-miR-651-5p hsa-miR-603
hsa-miR-138-1-3p hsa-miR-523-5p hsa-miR-301a-3p hsa-miR-374b-3p hsa-miR-6844 hsa-miR-367-3p hsa-miR-548f-3p hsa-miR-7106-3p hsa-miR-3191-5p hsa-miR-4295 hsa-miR-8067 hsa-miR-186-5p hsa-miR-519b-3p hsa-miR-4723-5p hsa-miR-4286 hsa-miR-6513-3p hsa-miR-6747-3p hsa-miR-6769b-5p hsa-miR-4427 hsa-miR-1265 hsa-miR-378a-5p hsa-miR-21-3p hsa-miR-197-3p hsa-miR-181a-2-3p hsa-miR-5589-5p
hsa-miR-433-5p hsa-miR-5585-3p hsa-miR-3915 hsa-miR-6875-3p hsa-miR-580-5p hsa-miR-625-5p hsa-miR-1277-5p hsa-miR-106a-3p hsa-miR-548h-3p hsa-miR-190a-3p hsa-miR-4325 hsa-miR-202-5p hsa-miR-5187-3p hsa-miR-1-3p hsa-miR-543 hsa-miR-4665-5p hsa-miR-3941 hsa-miR-372-3p hsa-miR-6837-3p hsa-miR-195-5p hsa-miR-6856-3p hsa-miR-6870-5p hsa-miR-548a-3p hsa-miR-362-3p hsa-miR-4659b-3p
hsa-miR-512-3p hsa-miR-26a-5p hsa-miR-4639-3p hsa-miR-766-3p hsa-miR-4262 hsa-miR-6853-3p hsa-miR-147a hsa-miR-588 hsa-miR-548n hsa-miR-30a-5p hsa-miR-301b-3p hsa-miR-185-5p hsa-miR-1257 hsa-miR-32-5p hsa-miR-144-5p hsa-miR-505-5p hsa-miR-6838-5p hsa-miR-518e-5p hsa-miR-7856-5p hsa-miR-7159-5p hsa-miR-421 hsa-miR-3658 hsa-miR-19b-3p hsa-miR-7703 hsa-miR-5010-5p
hsa-miR-552-3p hsa-miR-519c-5p hsa-miR-466 hsa-miR-6766-5p hsa-miR-4284 hsa-miR-548aq-3p hsa-miR-501-5p hsa-miR-3672 hsa-miR-130a-3p hsa-miR-3145-3p hsa-miR-424-5p hsa-miR-197-5p hsa-miR-4477b hsa-miR-128-3p hsa-miR-181a-5p hsa-miR-21-5p hsa-miR-192-5p hsa-miR-181c-5p hsa-miR-3605-5p hsa-miR-548at-5p hsa-miR-6768-3p hsa-miR-497-5p hsa-miR-3674 hsa-miR-548d-3p hsa-miR-4701-5p
hsa-miR-199a-5p hsa-miR-216a-3p hsa-miR-4999-3p hsa-miR-6876-5p hsa-miR-363-3p hsa-miR-4465 hsa-miR-1304-5p hsa-miR-4763-5p hsa-miR-548ac hsa-miR-4789-3p hsa-miR-3677-5p hsa-miR-6832-5p hsa-miR-6880-5p hsa-miR-4280

microRNA set: positive regulation of protein acetylation (GO:1901985)
